# hermaphrodite genitalia morphogenesis (GO:0048815)

Organism: Caenorhabditis elegans
Source: WormEnrichr library GO Biological Process GeneRIF Predicted zscore
Set type: genes predicted for the term from their co-expression with genes already linked to it

Genes (200):
afd-1, ajm-1, alg-1, ama-1, apa-2, atg-2, attf-3, bltp-2, C06B8.7, cam-1, cbp-1, cdh-1, cdh-3, cdh-4, cdh-9, chd-3, chd-7, che-3, cip-2A, clec-78, cmtr-1, cnt-2, coh-1, crb-1, daf-2,
dcp-66, ddr-2, dep-1, dex-1, dgn-1, din-1, dip-2, dlg-1, dpy-21, dpy-22, dys-1, ebax-1, egl-27, enpl-1, epg-5, epi-1, etr-1, F07C6.4, F10G8.8, F14B4.1, F25B4.3, F25F8.1, F33G12.6, F39C12.1, F46H5.4,
F53B3.5, F54B3.1, F55F10.1, fasn-1, fbn-1, fln-2, fmi-1, frl-1, frm-5.1, gck-4, gei-8, gogo-1, grdn-1, hbl-1, hecd-1, hgap-2, hlb-1, hmp-1, hmr-1, htt-1, igcm-1, igcm-3, jac-1, jmjd-3.1, K09F5.6,
lam-1, lam-2, lam-3, larp-1, ldb-1, let-418, let-526, let-711, let-765, lgl-1, lin-13, lin-17, lin-59, lit-1, lpd-3, lrk-1, lron-11, lrp-2, lst-6, mab-20, madd-2, magi-1, magu-1, mel-11, mig-10,
mig-38, mml-1, mrck-1, mtm-5, myrf-2, ncam-1, nlr-1, nsy-1, nurf-1, osg-1, pac-1, par-1, pezo-1, phkb-1, pis-1, plx-1, plx-2, pqn-15, pqn-41, pqn-80, pqn-87, ptp-1, ptp-3, ptrn-1, R09E10.5,
rbc-1, rbc-2, rga-9, rha-2, rhgf-3, rig-1, rig-4, rin-1, rpi-2, rpm-1, rpoa-1, sam-10, sax-3, sax-7, sdc-3, sea-2, sec-16A.2, sel-2, set-16, set-19, set-26, shn-1, sma-1, sma-9, snrp-200,
sor-1, spc-1, src-1, ssl-1, sup-37, syd-2, syg-1, syg-2, T24B8.7, T28C6.7, taf-1, tag-278, tbc-11, ten-1, tftc-1, tln-1, toca-1, tol-1, trr-1, ttyh-1, unc-16, unc-26, unc-33, unc-34, unc-40,
unc-44, unc-53, unc-68, unc-70, unc-73, utp-20, vab-1, vab-10, vps-50, W03G11.4, wdfy-3, wnk-1, xrn-1, Y32H12A.8, Y39G10AR.11, Y50D7A.8, Y60A3A.11, Y64G10A.7, Y75B8A.13, Y75B8A.19, Y75B8A.6, Y79H2A.3, zag-1, zfp-1, zoo-1
